# Drive faster than motorway speed limit 1100

Organism: Homo sapiens
Source: Enrichr library UK Biobank GWAS v1
Set type: genes mapped to variants associated with a trait
Resource: https://www.ukbiobank.ac.uk/tag/gwas/

Genes (26):
ARL17B, BHLHE22, CABCOCO1, CADM2, CDH8, CRHR1, DOCK9, ETNK1, FOXA2, FOXP1, GOT2, HLA-B, HLA-DRA, HTT, KANSL1, LINC01549, LRP1B, MPPED2, NFIC, NSF, RNF144B, SBNO1, SKIC2, SOX11, TCF4,
TTBK1
